# tissue homeostasis

Organism: Gallus gallus
Source: Gene Ontology annotations
Aspect: biological process
Evidence codes: IEA electronic annotation; NAS non-traceable author statement

A homeostatic process involved in the maintenance of an internal steady state within a defined tissue of an organism, including control of cellular proliferation and death and control of metabolic function.

Genes annotated directly (1):
- FGF2 (fibroblast growth factor 2): involved in, NAS (occurs in eye) PMID:8789806

Genes annotated directly: involved in, IEA (6):
- WWTR1 (WW domain containing transcription regulator 1)
- BAP1 (BRCA1 associated protein 1)
- SOX9 (SRY-box 9)
- PRICKLE1 (prickle planar cell polarity protein 1)
- CD34 (CD34 molecule)
- YAP1 (Yes associated protein 1)

Further genes annotated to more specific terms (59):
- A0A8V0YC42
- A0A8V0YE07
- A0A8V0YK80
- A0A8V0ZJZ3
- ADGRV1 (adhesion G protein-coupled receptor V1)
- ALPL (alkaline phosphatase, biomineralization associated)
- ANKH (ANKH inorganic pyrophosphate transport regulator)
- BBS12 (Bardet-Biedl syndrome 12)
- BIRC8 (baculoviral IAP repeat containing 8)
- BSG (basigin)
- CDH23 (cadherin related 23)
- CDHR1 (cadherin related family member 1)
- CLDN5 (claudin 5)
- CLRN1 (clarin 1)
- CRACD (capping protein inhibiting regulator of actin dynamics)
- CRB2 (crumbs 2, cell polarity complex component)
- CSPG4 (chondroitin sulfate proteoglycan 4)
- FRAS1 (Fraser extracellular matrix complex subunit 1)
- FREM1 (FRAS1 related extracellular matrix 1)
- FREM2 (FRAS1 related extracellular matrix protein 2)
- GPR55 (G protein-coupled receptor 55)
- HSPB1 (heat shock protein family B (small) member 1)
- IQCB1 (IQ motif containing B1)
- MIP (major intrinsic protein of lens fiber)
- NFKBIZ (NFKB inhibitor zeta)
- NOS3 (nitric oxide synthase 3)
- NOTCH1 (notch 1)
- NPHP3 (nephrocystin 3)
- NXNL1 (nucleoredoxin-like 1)
- NXNL2 (nucleoredoxin-like 2)
- PBLD (phenazine biosynthesis like protein domain containing)
- PKP3 (plakophilin 3)
- POC1B (POC1 centriolar protein B)
- PROM1 (prominin 1)
- PRRC1 (proline rich coiled-coil 1)
- PTK2B (protein tyrosine kinase 2 beta)
- RBP4 (retinol binding protein 4)
- RPE65 (RPE65, retinoid isomerohydrolase)
- SHH (sonic hedgehog)
- SLC2A1 (solute carrier family 2 member 1)
- SPATA7 (spermatogenesis associated 7)
- SRC (SRC proto-oncogene, non-receptor tyrosine kinase)
- STK39 (serine/threonine kinase 39)
- STRAP (serine/threonine kinase receptor associated protein)
- TJP1 (tight junction protein 1)
- TJP2 (tight junction protein 2)
- TJP3 (tight junction protein 3)
- TLR4 (toll like receptor 4)
- TPP1 (tripeptidyl peptidase 1)
- TRAF6 (TNF receptor associated factor 6)
- TSTD1 (thiosulfate sulfurtransferase like domain containing 1)
- TULP1 (tubby like protein 1)
- USH1C (USH1 protein network component harmonin)
- USH1G (USH1 protein network component sans)
- USH2A (usherin)
- USP45 (ubiquitin specific peptidase 45)
- VPS13B (vacuolar protein sorting 13 homolog B)
- VSIG1 (V-set and immunoglobulin domain containing 1)
- WHRN (whirlin)

Identifier: GO:0001894
Parent terms: is a anatomical structure homeostasis; part of multicellular organismal-level homeostasis
Child terms with annotated genes: retina homeostasis (26); epithelial structure maintenance (15); maintenance of blood-brain barrier (4); maintenance of lens transparency (3); bone resorption (5); homeostasis of number of cells within a tissue (6); inhibition of non-skeletal tissue mineralization (2)
